Organism: Nakaseomyces glabratus CBS 138
Source: Gene Ontology annotations
Aspect: biological process
Evidence codes: IEA electronic annotation

Genes annotated directly (2):
- CAGL0H05599g: acts upstream of or within, IEA
- CAGL0M06347g: acts upstream of or within, IEA

GO term: ceramide metabolic process
The chemical reactions and pathways involving ceramides, any N-acylated sphingoid.
Identifier: GO:0006672
Synonyms: ceramide metabolism
Parent terms: is a sphingolipid metabolic process
